Set: myoblast cell line
Species: Homo sapiens
Database: Harmonizome dataset TISSUES Text-mining Tissue Protein Expression Evidence Scores
Set type: tissue
Association: protein-tissue associations from automated text-mining of biomedical literature
Measurement: association by text-mining

Genes (1020):
MYOG, MYOD1, BMP2, AKT1, MYF5, FBXO32, INS, MSTN, IRS1, CASP3, RUNX2, MYEF2, MTOR, IGF1, SP7, MYF6, ZNF667, CAV3, MEF2C, PPARG, ALPG, ALPL, ALPP, BAX, ATIC,
MYH6, INSR, FOXO1, JUN, SMAD5, SRF, BGLAP, UCP3, DMD, SIRT1, PAX7, MEF2A, SLC2A1, CRYAB, DMPK, EMD, TGFB1, ID1, BMP4, WDR26, CASP9, RPS6KB1, TMEM119, VGLL2, EIF4EBP1,
NOG, MEF2D, HSPA4, PAX3, STK11, TNNT2, DLX5, CASQ2, BMP7, RAPSN, MBNL3, DEPTOR, ANXA5, MAPK8, WNT3A, SMAD9, CASQ1, SMURF1, MUSK, DYRK1B, MRPL10, CCND1, MSX2, TRIM63, ATP2A1,
CAPN2, MYRF, RYR1, BMPR2, MCAT, DAG1, ADAM12, PPARD, ADIPOR1, FOXO3, HEY1, PTPN1, SOD2, FHL3, WBP1, RAC1, IGF1R, FN1, CKM, UCP2, NPPA, RAC3, TNF, RPS6, BECN1,
PPARA, TP53, YY1, PARP1, CDON, DCD, TFAM, CAT, BMP6, DIABLO, DUX4L6, BTBD1, STAC3, MYH4, IGF2, GATA4, CAST, PRKN, ACACB, SMTNL2, RBM24, MAP2K3, YIPF1, PTPA, DNAH8,
CAMKK2, CCND3, FGF2, JSRP1, PPP1R3A, SGCA, DGKZ, OGN, HMOX1, MBNL1, ACTN2, MAPK3, CAND1, NOTCH1, MRPL21, GJA1, STAT3, APIP, ZFP14, MSX1, CSRP3, FOXK1, ZBTB38, ACTB, ACTG1,
EEF2, SMAD4, ATP2A2, MAPK14, TPM1, HSP90AA1, ADIPOR2, CDK2, COPRS, FHL1, NFKBIA, GSK3B, BMPR1A, ASB15, EXOG, MSC, IRS2, ANKRD2, CCDC102B, SMAD2, HDAC5, INPP5K, STAU1, EGLN3, COMMD4,
CDKN1A, LMNA, CACNA1S, UTRN, SRC, IL6, TMEM108, DUX4L8, MAST4, PAK1IP1, APPL1, RHEB, TBC1D4, ITGA7, MAP1LC3B, NFATC3, PLEK, TRIM72, TPM2, S1PR2, USP19, NFAT5, MBTPS1, GADL1, ID3,
SEMA4C, CREB1, DECR1, CHKB, TBX5, ROCK2, NPPB, MYH1, GYG1, NEU3, PTEN, C1QTNF9, HNF4A, FHL2, FGF21, SIX1, KLHDC2, CD36, FOXO4, FLNC, LPL, ID2, GDF2, SMPD4, MYL2,
BCL2L1, CDH2, ZBTB42, AR, DCN, CDC40, FBXO22, HSPB2, ELAVL1, RPTOR, CTSL, DKK1, IGFN1, CTDSPL2, VCL, INPPL1, FST, SIRT2, MIR133B, ATG12, SYNJ2BP, HIF1A, PPARGC1A, HDAC1, HDAC9,
LCLAT1, HK2, RING1, GRB2, HDAC4, OSTN, SIRT3, NEURL2, TEAD1, COX5B, THBS1, CDC42, SELENOW, CS, SLC2A4, ULK1, CALR, GLB1, LEP, ARMC8, EPHX2, FSCN1, TSC2, DNTT, JAK2,
KIF1C, ACVR1, FGFR1, RNF14, TMEM182, ANK1, NR3C1, GAPDH, PROKR1, MYH3, HSD11B1, CDK4, NMRK2, DHRS7C, GPX1, SMAD1, SMAD3, LGALS4, RAMP3, SREBF1, ARHGDIA, SMAD7, ABLIM2, CABIN1, IGF2-AS,
ATG7, APAF1, PSMD8, RRAGB, FGF1, NDUFA6, CAV1, BABAM2, ZBTB2, SKI, CFAP45, ATF6, MMP9, SLC8A1, HTATSF1, MEGF10, RBPJ, ZRANB2, NRF1, VDAC1, PLA2G1B, HJV, ADCY2, ZFP91, PLN,
GBP6, ROCK1P1, DUX4L9, BNIP3, TNXA, TNXB, FFAR3, ACTA1, GPX4, CISH, NOX1, AKT3, EGR1, PSMC6, TNNI1, NOX4, HSP90B1, HSF1, LUC7L, ZHX2, ACVR2A, EIF2S1, ESRRA, KAZALD1, NEDD4,
SPHK1, CASP8, GPX5, SSRP1, BARX2, GDF6, IGFBP5, SCARB2, KLF15, CAV2, UPF1, RAMP2, ZC3H11A, KCNJ11, NFATC1, SACS, SOX15, XPO1, FBXO38, ANKRD1, ITGB1, AKT2, NDUFA2, ENO3, GLRX,
ROCK1, ERN1, CHRNA1, ARHGEF25, NOC3L, WWTR1, GTF2IRD1, SGCG, CTSB, TRAM2, TNFRSF12A, MYH8, STIM1, FGFR2, MB, SCARB1, AP3D1, NEO1, PLCL1, PTPN11, PLEKHF1, KLC2, MFN2, SGCD, MRAS,
CREBL2, SF3B4, FURIN, MUSTN1, MBNL2, SOCS3, MAML3, SOCS2, WNT5A, FOS, EIF2AK3, OGT, ACVR2B, RGS2, PPP3CA, NUP50P1, FKRP, GCLC, ADRB1, MRTFB, PLA2G2A, FOXC2, RETN, HOXC8, CYP2J2,
MAP4, CALM3, SLC27A1, EZH2, MMP2, TTN, ERBB3, MTM1, F9, NFE2L2, RPS6KA5, NUP50, KLF10, FOXF2, MYOZ3, GSS, GTF2I, GSTA1, AKIRIN1, CEBPD, PYGM, HES6, KLK15, XIAP, FSCN3,
FOXJ3, SKP1, ADRA1A, LNX2, ATP5PO, GDF5, TRPC1, CELF1, PPP2CA, FABP4, VEGFA, CALM2, EPOR, FSCN2, DLG2, SLC38A2, CALM1, FBXO40, TRDN, CXCL12, IGF2R, NEU2, ACHE, RAB11A, CAVIN4,
DES, PDLIM5, ARHGEF9, MYH2, QDPR, NOS3, PLIN4, CYB5B, PIK3C3, BMP3, TBC1D1, ZBTB16, RSPO2, FGFRL1, CTSS, MTMR12, PLD3, FLOT2, GSR, LAMA2, CHRD, NR1D1, FNDC5, WFIKKN2, MYOCD,
TNNC2, CCL2, HSPA8, RRAGC, RAMP1, RICTOR, TEF, DYRK1A, GDF10, DUOX1, PYGB, FASN, ACVR1B, NR4A3, PYGL, MYL11, CDS2, CHRDL1, BAG3, EIF2AK4, TIMM17A, CDK9, ZC3H12A, CUL1, EGLN1,
PKLR, ECSIT, CHRNA4, UBE2H, LEPR, CHRDL2, KIF5B, VAMP5, CMYA5, ATOH8, HEXIM1, MAP2K1, TNFRSF1A, ITM2C, PCNA, TNS1, TCF3, ASCL3, PANX3, TIMM44, SGCB, PKN1, IBSP, ACACA, RHD,
RB1CC1, TMX3, FERMT2, TXNIP, MAGEE1, ACTC1, M6PR, NDRG2, NQO1, C16orf82, E2F6, EIF4E, HAND2, SFRP2, BIRC3, GLUL, DYSF, CREBBP, PXN, ESR1, EPO, CHRNE, HRAS, WNT10B, PKIG,
MTMR6, GHRL, SMPX, UBR2, LDLRAD4, FOXP2, UBA52, EIF4G1, LRP6, MYH7, BMP5, MTMR1, MTMR3, VWCE, DDIT4, PLIN5, CFL2, RBM38, C1QTNF6, GSTA3, BCL2, RSPO1, GSTA4, CKLF, GSTA2,
SYNE1, CDH4, ADAMTSL2, PDZRN3, TMEM176B, CASP2, SMARCD2, RAPGEF3, PKM, GAB1, PXDN, STK25, PTPN21, IL4I1, SERPINA3, SH3BGRL3, ABLIM1, RYR2, KLF4, DNM2, SOX9, MAP2K6, FLNB, ARL17B, NBR2,
MAP3K2, PEA15, RELA, PLAU, CCNT2, PRKD1, NDUFS8, BMP10, AVP, DDX5, S1PR3, ADAM9, UCN2, PAK1, HMGB1, NEURL1, FABP3, UCP1, JPH1, CDKN1C, CCN2, UCHL3, PGAM2, SMYD2, IGFBP6,
JUND, CACNB1, HADHA, HNRNPH2, CTNNB1, PTPRD, TNFRSF11B, PIK3CB, CLK3, RPS6KA6, BAD, PTPN12, KLC3, BBC3, IGFBP2, CFDP1, ZFP64, RIPOR2, PLIN1, ASF1A, ATP5F1B, TRIM55, IKBKB, MKLN1, DNM1L,
MYBPC1, GCLM, ZFP36L1, KHSRP, ACVR1C, GDF7, VDR, LAYN, PTPN3, MECOM, KMT5B, DUOX2, DSEL, ZFHX4, ACO2, DUX4L4, TAGLN, SMAD6, GDF11, LBX1, CALCA, LMNB2, CD164, ADM, TSHZ3,
CYP1B1, HNRNPA2B1, DNASE1L3, CTRL, DDIT3, RPS6KA1, BCKDK, PLIN2, ART5, HSPB3, PARD6A, CLIC5, H3-3B, H3-3A, ADAMTS15, BRINP3, ART3, MIRLET7A3, MIR214, HARS1, H2AX, GYS1, CASP7, MAP4K3, RALGAPA1,
KIF3C, WIF1, DGKA, ABCE1, MDM2, FGFR4, SCUBE3, ATP10A, NFKBID, TGFBR1, ATG13, EFNA1, SP1, ILK, FOXK2, CDK5, GLIS1, CRHR2, ANAPC11, CYP1A1, CSNK2A2, CDC37, PPIA, ADAM17, NGF,
TLR4, CRYAA, CTNND1, DNAJA2, PLEKHM3, SPP1, IGFBP3, ARHGDIB, POLDIP3, XIRP1, HBEGF, MGP, PSMD4, KEAP1, MAPKAPK2, TSPO, TUFM, SIN3A, CHST5, UTS2, HK1, SPARC, SOST, LRP8, CKMT1A,
CKMT2, CKMT1B, CKB, PIK3C2A, MARCHF8, GPX3, HEBP2, HIRA, ARPP19, DGKE, FHOD1, CDSN, PHIP, HNRNPH1, REST, KCNN3, MBOAT2, PPP6C, PPP5C, PPP3CC, SRSF5, PPP2CB, PPEF1, NISCH, PPP1CB,
NR3C2, TIMM23, PPP3CB, NEK6, PPP1CC, GNAQ, FGF8, RHOB, DNPH1, RXRG, CDK20, SLC8A2, SIRT4, PDE4DIP, PPP4C, STXBP3, HBE1, EIF3M, EDN1, PPP1CA, RBM5, CALCRL, TACC2, AKAP1, INPP4B,
ACIN1, DYNLT1, BRWD1, PHLPP2, CHN2, TFB2M, KCNA5, SLC22A5, TSPAN8, STX6, ADAM19, VDAC3, ABCC8, ELAVL4, CCNI, MATR3, PHLPP1, ADRB2, ITPR1, CELF2, IDI1, HSPE1, IAPP, MANF, RAB3C,
PPIG, IFNB1, MGAT4C, KIF4A, SLC39A2, ZFP36, HMGB3, PPIF, AP2B1, GRB10, RAB4A, CACYBP, SLC2A5, NIN, ELAVL2, MBD2, TIMP1, FKBP7, FKBP9, HSPD1, SLC29A3, NEBL, TAF1L, VSNL1, FKBP6,
PTPN2, BNIP2, PROK2, CRYZ, S100A1, ADM2, FKBP3, GRAP2, NDUFA13, CCL16, CTSD, SCNN1D, TAT, MYL12B, PRDX5, KCNJ8, MIF, SEBOX, EEF2K, SMYD1, DDIT4L, INSC, GRK2, TOPORS, THOC1,
IL15, FGF6, MAP3K5, PDPK1, SLC3A2, ULK2, TFRC, CDH15, TCF21, CAPN1, ARPC5, ZKSCAN7, NFATC4, DNAJB1, DNAJB6, MIR186, DDAH2, CTF1, KDM4A, MAB21L1, LGSN, ATF5, TCAP, AGRN, SCD,
MAP3K7, CAMK2D, HOXD13, SMARCA4, AK6, FBXW8, PALLD, SMC6, CNN3, SSTR4, MAP2K4, POMGNT1, NANOG, LNX1, PRMT5, ADPRH, UBE2S, SCN5A, NOTO, WNT2, RBSN, ARSB, ITGA11, STXBP5, MYOZ2,
FGFR3, SYNPO2, HDAC7, MRTFA, TMC6, DBT, HINFP, OSTF1, DCAF7, NDUFV1, METAP2, ITGB1BP1, CA5A, RGMB, MYL4, TAAR1, KMT5C, INMT, TBX20, MARK2, ZSCAN4, GPNMB, MKX, LRRN1, SUV39H1,
NUMB, MACROD1, UBE2D1, PGM5, CALU, FKBP10, LMO7, SMPD2, NCF1C, PRKAA2, SAT1, PARVB, MNX1, ATF4, LIPE, MMP10, TLN2, BMPR1B, PLD1, PHB1, RIPK3, MYOM1, MCCC1, THBS4, PDE4A,
CHST10, RORA, IREB2, ANLN, PARP2, LAMA3, RAB35, NT5C2, BIN1, PDCL3, EYA3, ITM2A, TM4SF5, SERPINE1, SUN1, CAND2, KMT2E, SIX4, CYP2E1, MAPK6
